# sleep disorder

Organism: Mus musculus
Source: Alliance of Genome Resources disease annotations
Evidence codes: IEA electronic annotation; TAS traceable author statement

A disease of mental health that involves disruption of sleep patterns.

Associated genes (33):
- Adrb1 (adrenergic receptor, beta 1): implicated via orthology, IEA based on ADRB1 (Hsa)
- Bace1 (beta-site APP cleaving enzyme 1): marker via orthology, IEA based on Bace1 (Rno)
- Bdnf (brain derived neurotrophic factor): marker via orthology, IEA based on Bdnf (Rno)
- Bhlhe41 (basic helix-loop-helix family, member e41): implicated via orthology, IEA based on BHLHE41 (Hsa)
- Clock (clock circadian regulator): implicated, TAS (Clock<m1Jt>) PMID:17445238
- Crh (corticotropin releasing hormone): marker via orthology, IEA based on Crh (Rno)
- Cst3 (cystatin C): marker via orthology, IEA based on Cst3 (Rno)
- Ctsh (cathepsin H): marker via orthology, IEA based on Ctsh (Rno)
- Cttn (cortactin): marker via orthology, IEA based on Cttn (Rno)
- Dlat (dihydrolipoamide S-acetyltransferase): marker via orthology, IEA based on Dlat (Rno)
- Drd1 (dopamine receptor D1): marker via orthology, IEA based on Drd1 (Rno)
- Edn3 (endothelin 3): implicated via orthology, IEA based on EDN3 (Hsa)
- Eef2 (eukaryotic translation elongation factor 2): marker via orthology, IEA based on Eef2 (Rno)
- Ghrh (growth hormone releasing hormone): marker via orthology, IEA based on Ghrh (Rno)
- Ghrhr (growth hormone releasing hormone receptor): marker via orthology, IEA based on Ghrhr (Rno)
- Grin2b (glutamate receptor, ionotropic, NMDA2B (epsilon 2)): marker via orthology, IEA based on Grin2b (Rno)
- Gsr (glutathione reductase): marker via orthology, IEA based on Gsr (Rno)
- Igf1r (insulin-like growth factor I receptor): implicated via orthology, IEA based on InR (Dme)
- Insr (insulin receptor): implicated via orthology, IEA based on InR (Dme)
- Insrr (insulin receptor-related receptor): implicated via orthology, IEA based on InR (Dme)
- Map2k4 (mitogen-activated protein kinase kinase 4): marker via orthology, IEA based on Map2k4 (Rno)
- Nampt (nicotinamide phosphoribosyltransferase): marker via orthology, IEA based on Nampt (Rno)
- Nf1 (neurofibromin 1): implicated via orthology, IEA based on Nf1 (Dme)
- Ngb (neuroglobin): marker via orthology, IEA based on Ngb (Rno)
- Npsr1 (neuropeptide S receptor 1): implicated via orthology, IEA based on NPSR1 (Hsa)
- Npy (neuropeptide Y): marker via orthology, IEA based on Npy (Rno)
- Nrgn (neurogranin): marker via orthology, IEA based on Nrgn (Rno)
- Pomc (pro-opiomelanocortin-alpha): marker via orthology, IEA based on Pomc (Rno)
- Tfap2a (transcription factor AP-2, alpha): implicated via orthology, IEA based on TfAP-2 (Dme)
- Tfap2b (transcription factor AP-2 beta): implicated via orthology, IEA based on TfAP-2 (Dme)
- Tfap2c (transcription factor AP-2, gamma): implicated via orthology, IEA based on TfAP-2 (Dme)
- Tfap2d (transcription factor AP-2, delta): implicated via orthology, IEA based on TfAP-2 (Dme)
- Tfap2e (transcription factor AP-2, epsilon): implicated via orthology, IEA based on TfAP-2 (Dme)

Further genes annotated to more specific terms (107):
Aanat, Abcb1b, Ace, Adipoq, Adora1, App, Atxn3, Bmp7, Btbd9, Ccl12, Ccl2, Ccl5, Cd40lg, Chkb, Chrna2, Cnp, Crp, Cry1, Csnk1a1, Csnk1d, Csnk1e, Ctss, Cxcl5, Cyba, Cysltr1,
Cysltr2, Dnmt1, Drd3, Edn1, Ednra, Gc, Ghrl, Ghsr, Glra1, H2-Aa, H2-Ab1, H2-Eb1, H2-Eb2, Hbb-b1, Hbb-b2, Hbb-bh2, Hbb-bs, Hbb-bt, Hcrt, Hcrtr2, Hmox1, Hp, Htr2a, Icam1, Il10,
Il18, Il1b, Il1rl1, Il33, Il6, Il6ra, Ins1, Ins2, Lbp, Lbx1, Lep, Lepr, Lgi1, Ltc4s, Mapt, Meis1, Meis2, Meis3, Mir146, Mmp9, Mog, Muc1, Myo1h, Nefl, Ngf,
Nos2, Nos3, Nr3c1, Nrg1, Ntrk1, Per2, Per3, Phox2b, Pla2g7, Prnp, Ptgs2, Ptprd, Ptx3, Rela, S100b, Serpine1, Sftpb, Slc11a2, Slc6a4, Slc9a3, Snca, Tac1, Tacr1, Tardbp, Tbp,
Timeless, Tlx3, Tnf, Tnfrsf1a, Tph2, Trf, Vdr

Identifier: DOID:535
Synonyms: long sleeper syndrome; non-organic sleep disorder; sleep disorders; Sleep Related Neurogenic Tachypnea; Sleep Wake Disorder; sleep wake disorders
Parent terms: is a disease of mental health; is a Neurologic Manifestations
Child terms with annotated genes: advanced sleep phase syndrome (8); familial temporal lobe epilepsy 1 (1); bruxism (1); Dyssomnias (105); Parasomnias (12)
